Organism: Homo sapiens
Source: miEAA, NPInter mature

microRNAs (1):
hsa-miR-106a-3p

microRNA set: CTC-471C19.1
